Relations of Homo sapiens IGF2 in curated interaction databases, through Pathway Commons

IGF2 interacts with ATF1 (BIND) [PMID 15806162]; ATF2 (BIND) [PMID 15546613]; ATXN3 (BioGRID) [PMID 33961781]; BAG6 (BioGRID) [PMID 21900206]; BCL3 (BIND) [PMID 15829968]; CALU (BioGRID) [PMID 33961781]; CCN3 (BioGRID/HPRD) [PMID 10084601]; CCN5 (HPRD) [PMID 10358067]; CHUK (BIND) [PMID 15494311, 15808510]; CLN5 (IntAct/BioGRID) [PMID 32296183]; CREB1 (BIND) [PMID 15806162]; CREBBP (BIND) [PMID 15808510]; CRELD2 (IntAct) [PMID 21900206]; CTNNB1 (BIND) [PMID 15592430, 15829968]; DCN (IntAct) [PMID 24389353]; E2F1 (BIND) [PMID 11799067, 15574337]; E2F2 (BIND) [PMID 15574337]; E2F3 (BIND) [PMID 15574337]; E2F4 (BIND) [PMID 11799067, 15525513, 15782160]; ELK1 (BIND) [PMID 15806162]; EP300 (BIND) [PMID 15494311]; ERBB2 (BIND) [PMID 15380516]; ERCC3 (BIND) [PMID 15893730]; ESR1 (BIND) [PMID 15808510]; ESX1 (BIND) [PMID 15897875].
IGF2 interacts with FAF1 (IntAct/BioGRID) [PMID 21900206]; GGPS1 (BioGRID) [PMID 33961781]; GPC3 (HPRD) [PMID 8589713]; GPR152 (IntAct/BioGRID) [PMID 32296183]; GTF2B (BIND) [PMID 15897875]; H3-4 (BIND) [PMID 15494311]; HDAC3 (BIND) [PMID 15494311, 15829968]; HNRNPL (BioGRID) [PMID 28611215]; IDE (BioGRID/HPRD) [PMID 1733942]; IFI35 (BIND) [PMID 15380516]; IGF1R (IntAct/BioGRID/HPRD) [PMID 9972281, 33961781, 35384245, 36736316]; IGF2R (IntAct/DIP/HPRD) [PMID 7797478, 11502794, 17850746, 18046459]; IGFBP1 (BIND/IntAct/DIP/BioGRID/HPRD) [PMID 10407151, 10810289, 22578544, 28514442, 33961781]; IGFBP2 (BIND/BioGRID/HPRD) [PMID 1714916, 10407151, 33961781]; IGFBP3 (BIND/IntAct/DIP/BioGRID/HPRD) [PMID 9446566, 9497324, 10407151, 11600567, 11749962, 22578544]; IGFBP4 (BIND/IntAct/BioGRID/HPRD) [PMID 9722589, 10407151, 31467278, 33961781]; IGFBP5 (BIND/BioGRID/HPRD) [PMID 9497324, 10407151, 33961781]; IGFBP6 (BIND/BioGRID/HPRD) [PMID 7683646, 10407151, 33961781]; IGFBP7 (BioGRID/HPRD) [PMID 8939990]; IKBKB (BIND) [PMID 15494311]; INSR (BioGRID/HPRD) [PMID 9722981, 33961781, 36736316]; JUN (BIND) [PMID 15546613, 15806162]; KAT5 (BIND) [PMID 15829968]; KLF2 (BIND) [PMID 15735666]; MAP3K1 (BIND) [PMID 15829968].
IGF2 interacts with MBD1 (BIND) [PMID 14633992]; MBD2 (BIND) [PMID 14633992]; MBD3 (BIND) [PMID 14633992]; MECP2 (BIND) [PMID 14633992]; MED1 (BIND) [PMID 15989967]; MYC (BIND) [PMID 15856024]; MYCN (BIND) [PMID 15660126]; NCOA3 (BIND) [PMID 15808510]; NCOR1 (BIND) [PMID 15829968]; NCOR2 (BIND) [PMID 15494311]; NFKB1 (BIND) [PMID 15494311, 15829968]; NMRK2 (IntAct/BioGRID) [PMID 21900206]; ORC2 (BIND) [PMID 15910003]; PCSK4 (BioGRID/HPRD) [PMID 16040806]; PIAS2 (BIND) [PMID 15580267]; PLG (HPRD) [PMID 15642732]; POLR2A (BIND) [PMID 15565158, 15808510, 15829968, 15899964]; POTEF (BioGRID) [PMID 33961781]; PRMT6 (BioGRID) [PMID 33961781]; RB1 (BIND) [PMID 15716956]; RBL2 (BIND) [PMID 15525513]; RBPMS (IntAct/BioGRID) [PMID 25416956]; RELA (BIND) [PMID 15494311, 15652748, 15660126]; RNF123 (BioGRID) [PMID 33961781]; RUVBL1 (BIND) [PMID 15829968].
IGF2 interacts with RUVBL2 (BIND) [PMID 15829968]; SERPINB13 (BIND) [PMID 15829968]; SP1 (BIND) [PMID 11988536]; SRF (BIND) [PMID 15806162]; SUFU (BioGRID) [PMID 33961781]; TAB2 (BIND) [PMID 15829968]; TAF1 (BIND) [PMID 15899964, 15988478]; TF (BioGRID) [PMID 11749962]; TRIM31 (BioGRID) [PMID 34650049]; TRIM55 (BioGRID) [PMID 31391242]; TRIM63 (BioGRID) [PMID 31391242]; UBAC1 (BioGRID) [PMID 33961781]; UBE2D1 (BIND) [PMID 15494311]; UBR1 (BioGRID) [PMID 33961781]; UBR2 (BioGRID) [PMID 33961781]; VTN (BioGRID/HPRD) [PMID 10342887]; XRCC5 (BIND) [PMID 15910003]; YWHAE (BIND) [PMID 15494311]; ZBTB17 (BIND) [PMID 15856024]; ZBTB33 (BIND) [PMID 15543138]; ZRANB1 (BioGRID) [PMID 35944360]; ZZEF1 (BioGRID) [PMID 33961781].
IGF2 is in a complex with IGFBP2 (CORUM) [PMID 24604839].